Relations of Homo sapiens C10orf71 in MSigDB transcription factor motif sets, through Pathway Commons

C10orf71 has its expression controlled by CRX; FOXO4; HAND1; MEF2A; NF1; POU2F1; TBP; TEAD1; VDR.